GO0006911 phagocytosis engulfment
Mus musculus, miEAA, miRWalk GO mature

microRNAs (14):
mmu-miR-149-5p, mmu-miR-127-3p, mmu-miR-124-3p, mmu-miR-7b-5p, mmu-miR-758-3p, mmu-miR-301b-3p, mmu-miR-340-5p, mmu-miR-223-3p, mmu-miR-33-5p, mmu-miR-9-5p, mmu-miR-17-5p, mmu-miR-26a-5p, mmu-miR-425-5p, mmu-miR-181a-5p
